microRNA set: positive regulation of translation in response to endoplasmic reticulum stress (GO:0036493)
Species: Mus musculus
Database: miEAA, GO Annotations indirect mature

microRNAs (15):
mmu-miR-374b-5p, mmu-miR-125b-2-3p, mmu-miR-369-3p, mmu-miR-344d-3p, mmu-miR-467f, mmu-miR-224-5p, mmu-miR-410-3p, mmu-miR-149-5p, mmu-miR-669f-3p, mmu-miR-674-5p, mmu-miR-3473d, mmu-miR-3065-5p, mmu-miR-344e-3p, mmu-miR-324-3p, mmu-miR-466f-3p
